# Embryonal Rhabdomyosarcoma 2

Organism: Rattus norvegicus
Source: Rat Genome Database disease ontology annotations
Evidence codes: ISO sequence orthology

Genes annotated directly (1):
- Dicer1 (dicer 1 ribonuclease III): ISO from CTD; ISO from OMIM; ISO from ClinVar PMID:16199547

Identifier: DOID:9008053
Synonyms: RMSE2
Parent terms: is a embryonal rhabdomyosarcoma
